# drug dependence

Organism: Xenopus laevis
Source: Alliance of Genome Resources disease annotations
Evidence codes: IEA electronic annotation

A substance dependence that involves the continued use of drugs despite problems related to use of the substance.

Associated genes (13):
- ache.L (acetylcholinesterase (Cartwright blood group) L homeolog): implicated via orthology, IEA based on ACHE (Hsa)
- ache.S (acetylcholinesterase (Cartwright blood group) S homeolog): implicated via orthology, IEA based on ACHE (Hsa)
- ankk1.L (ankyrin repeat and kinase domain containing 1 L homeolog): implicated via orthology, IEA based on ANKK1 (Hsa)
- comt.2.S (catechol-O-methyltransferase gene 2 S homeolog): implicated via orthology, IEA based on COMT (Hsa)
- comt.L (catechol-O-methyltransferase L homeolog): implicated via orthology, IEA based on COMT (Hsa)
- comt.S (catechol-O-methyltransferase S homeolog): implicated via orthology, IEA based on COMT (Hsa)
- cyp2b6.L (cytochrome P450 family 2 subfamily B member 6 L homeolog): implicated via orthology, IEA based on CYP2B6 (Hsa)
- cyp2d6.S (ytochrome P450 family 2 subfamily D member 6 S homeolog): implicated via orthology, IEA based on CYP2D6 (Hsa)
- ncam1.L (neural cell adhesion molecule 1 L homeolog): implicated via orthology, IEA based on NCAM1 (Hsa)
- ncam1.S (neural cell adhesion molecule 1 S homeolog): implicated via orthology, IEA based on NCAM1 (Hsa)
- oprm1.L (opioid receptor, mu 1 L homeolog): implicated via orthology, IEA based on OPRM1 (Hsa)
- oprm1.S (opioid receptor, mu 1 S homeolog): implicated via orthology, IEA based on OPRM1 (Hsa)
- ttc12.L (tetratricopeptide repeat domain 12 L homeolog): implicated via orthology, IEA based on TTC12 (Hsa)

Further genes annotated to more specific terms (119):
adra1a.L, adra1a.S, aldh2.L, arrb2.L, arrb2.S, avp.L, avp.S, bche.L, bche.S, bchel.L, bchel.S, bdnf.L, bdnf.S, bmper.L, c3.L, c3.S, c9.L, camk4.L, camk4.S, ccser1.L, ccser1.S, chrm2.L, chrm2.S, chrm5.L, chrm5.S,
chrnb3.L, chrnb3.S, cnr1.L, cnr1.S, col21a1.L, col21a1.S, creb1.L, creb1.S, crhbp.L, crhbp.S, crp.2.L, crp.2.S, crp.4.L, crp.L, drd2.L, drd2.S, drd4.L, drd4.S, gabbr1.L, gabbr1.S, gabrb3.L, gabrb3.S, gabrg2.L, gabrg2.S, gad1.2.L,
gad1.2.S, gad1.L, gad1.S, gad2.L, gal.2.L, gal.2.S, galr1.L, galr1.S, gdnf.L, gdnf.S, gria1.L, gria1.S, grin2a.L, grin2a.S, grk6.L, grk6.S, grm5.L, grm5.S, gstp1.L, hcrt.L, hcrt.S, homer1.L, homer1.S, htr2a.L, htr2a.S,
htr3a.L, htr3a.S, klhl5.L, lrrc7.L, lrrc7.S, manea.L, nav3.L, nav3.S, ngf.L, ngf.S, npy2r.L, npy2r.S, npy2rl.S, npy5r.L, npy5r.S, nr3c1.L, nr3c1.S, nsf.L, nsf.S, ntrk2.L, ntrk2.S, oprd1.L, oprd1.S, oprk1.L, oprk1.S,
per2.L, pomc.L, pomc.S, prl.2.L, prl.2.S, prl.L, prl.S, prmt6.S, tacr3.L, tacr3.S, th.L, th.S, tph1.L, tph2.L, tph2.S, ttc9.L, ttc9.S, vegfa.L, vegfa.S

Identifier: DOID:9974
Synonyms: drug addiction
Parent terms: is a substance dependence
Child terms with annotated genes: opiate dependence (96); cocaine dependence (56); hallucinogen dependence (9)
